# Isolated follicle stimulating hormone deficiency ORPHA:52901

Organism: Homo sapiens
Source: Enrichr library Orphanet Augmented 2021
Set type: genes associated with a disease
Resource: http://www.orphadata.org/

Genes (101):
- AC005033
- AC018717
- AC062022
- ACTR3BP5 (ACTR3B pseudogene 5)
- ADAM24P (ADAM metallopeptidase domain 24, pseudogene)
- AL031601
- CLRN2 (clarin 2)
- CLUHP8 (CLUH pseudogene 8)
- CUBNP1 (cubilin pseudogene 1)
- DEFB125 (defensin beta 125)
- ELL2P3 (elongation factor for RNA polymerase II 2 pseudogene 3)
- FMO10P (flavin containing dimethylaniline monoxygenase 10, pseudogene)
- FSHB (follicle stimulating hormone subunit beta)
- GJE1 (gap junction protein epsilon 1)
- HCFC2P1 (host cell factor C2 pseudogene 1)
- HNF4GP1 (hepatocyte nuclear factor 4 gamma pseudogene 1)
- LINC02914 (long independently transcribed non-coding RNA 2914)
- MIPEPP2 (mitochondrial intermediate peptidase pseudogene 2)
- MTHFD2P2 (methylenetetrahydrofolate dehydrogenase (NADP+ dependent) 2, methenyltetrahydrofolate cyclohydrolase pseudogene 2)
- MTND1P35 (MT-ND1 pseudogene 35)
- MTND4P2 (MT-ND4 pseudogene 2)
- OR10A7 (olfactory receptor family 10 subfamily A member 7)
- OR10C1 (olfactory receptor family 10 subfamily C member 1)
- OR10G3 (olfactory receptor family 10 subfamily G member 3)
- OR10H3 (olfactory receptor family 10 subfamily H member 3)
- OR10H4 (olfactory receptor family 10 subfamily H member 4)
- OR10J3 (olfactory receptor family 10 subfamily J member 3 (gene/pseudogene))
- OR10K1 (olfactory receptor family 10 subfamily K member 1)
- OR10W1 (olfactory receptor family 10 subfamily W member 1)
- OR11G2 (olfactory receptor family 11 subfamily G member 2)
- OR11H2 (olfactory receptor family 11 subfamily H member 2)
- OR11K2P (olfactory receptor family 11 subfamily K member 2 pseudogene)
- OR13C3 (olfactory receptor family 13 subfamily C member 3)
- OR13C4 (olfactory receptor family 13 subfamily C member 4)
- OR13C9 (olfactory receptor family 13 subfamily C member 9)
- OR13F1 (olfactory receptor family 13 subfamily F member 1)
- OR14J1 (olfactory receptor family 14 subfamily J member 1)
- OR1I1 (olfactory receptor family 1 subfamily I member 1)
- OR1S2 (olfactory receptor family 1 subfamily S member 2)
- OR2G1P (olfactory receptor family 2 subfamily G member 1 pseudogene)
- OR2G3 (olfactory receptor family 2 subfamily G member 3)
- OR2J1 (olfactory receptor family 2 subfamily J member 1)
- OR2J2 (olfactory receptor family 2 subfamily J member 2)
- OR2J4P (olfactory receptor family 2 subfamily J member 4 pseudogene)
- OR2M7 (olfactory receptor family 2 subfamily M member 7)
- OR2N1P (olfactory receptor family 2 subfamily N member 1 pseudogene)
- OR2T7 (olfactory receptor family 2 subfamily T member 7 (gene/pseudogene))
- OR2U1P (olfactory receptor family 2 subfamily U member 1 pseudogene)
- OR2U2P (olfactory receptor family 2 subfamily U member 2 pseudogene)
- OR2Y1 (olfactory receptor family 2 subfamily Y member 1)
- OR4C5 (olfactory receptor family 4 subfamily C member 5)
- OR4D11 (olfactory receptor family 4 subfamily D member 11)
- OR4D9 (olfactory receptor family 4 subfamily D member 9)
- OR4K1 (olfactory receptor family 4 subfamily K member 1)
- OR4K15 (olfactory receptor family 4 subfamily K member 15)
- OR4K2 (olfactory receptor family 4 subfamily K member 2)
- OR4K5 (olfactory receptor family 4 subfamily K member 5)
- OR4M1 (olfactory receptor family 4 subfamily M member 1)
- OR51A3P (olfactory receptor family 51 subfamily A member 3 pseudogene)
- OR51F2 (olfactory receptor family 51 subfamily F member 2)
- OR51F5P (olfactory receptor family 51 subfamily F member 5 pseudogene)
- OR51G1 (olfactory receptor family 51 subfamily G member 1)
- OR51H1 (olfactory receptor family 51 subfamily H member 1)
- OR51L1 (olfactory receptor family 51 subfamily L member 1)
- OR51N1P (olfactory receptor family 51 subfamily N member 1 pseudogene)
- OR51V1 (olfactory receptor family 51 subfamily V member 1)
- OR52B1P (olfactory receptor family 52 subfamily B member 1 pseudogene)
- OR52R1 (olfactory receptor family 52 subfamily R member 1)
- OR5AK3P (olfactory receptor family 5 subfamily AK member 3 pseudogene)
- OR5AM1P (olfactory receptor family 5 subfamily AM member 1 pseudogene)
- OR5AP2 (olfactory receptor family 5 subfamily AP member 2)
- OR5BS1 (olfactory receptor family 5 subfamily BS member 1)
- OR5V1 (olfactory receptor family 5 subfamily V member 1)
- OR6C3 (olfactory receptor family 6 subfamily C member 3)
- OR6C75 (olfactory receptor family 6 subfamily C member 75)
- OR6C76 (olfactory receptor family 6 subfamily C member 76)
- OR6K2 (olfactory receptor family 6 subfamily K member 2)
- OR6X1 (olfactory receptor family 6 subfamily X member 1)
- OR7C2 (olfactory receptor family 7 subfamily C member 2)
- OR7D4 (olfactory receptor family 7 subfamily D member 4)
- OR7G2 (olfactory receptor family 7 subfamily G member 2)
- OR8D4 (olfactory receptor family 8 subfamily D member 4)
- OR8H2 (olfactory receptor family 8 subfamily H member 2)
- OR8U3 (olfactory receptor family 8 subfamily U member 3)
- OR9Q2 (olfactory receptor family 9 subfamily Q member 2)
- POM121L13P (POM121 transmembrane nucleoporin like 13, pseudogene)
- PRAMEF31P (PRAME family member 31, pseudogene)
- PRNT (prion locus lncRNA, testis expressed)
- RPL30P16 (ribosomal protein L30 pseudogene 16)
- RPL31P54 (ribosomal protein L31 pseudogene 54)
- RPS26P5 (ribosomal protein S26 pseudogene 5)
- SLC9B1P2 (solute carrier family 9 member B1 pseudogene 2)
- SLC9B1P4 (solute carrier family 9 member B1 pseudogene 4)
- SRGNP1 (serglycin pseudogene 1)
- TAAR8 (trace amine associated receptor 8)
- TAAR9 (trace amine associated receptor 9)
- TMCC1P1 (transmembrane and coiled-coil domain family 1 pseudogene 1)
- TRIM64C (tripartite motif containing 64C)
- TRIM77 (tripartite motif containing 77)
- VN1R10P (vomeronasal 1 receptor 10, pseudogene)
- ZNF646P1 (zinc finger protein 646 pseudogene 1)
